Organism: Candidozyma auris
Source: Gene Ontology annotations
Aspect: molecular function
Evidence codes: IEA electronic annotation

Genes annotated directly (2):
- B9J08_000171: enables, IEA
- B9J08_004340: enables, IEA

GO term: RNA polymerase II CTD heptapeptide repeat S5 kinase activity
Catalysis of the reaction: ATP + RNA polymerase II large subunit CTD heptapeptide repeat (consensus YSPTSPS) = ADP + H+ + RNA polymerase II large subunit phosphoserine (position 5).
Identifier: GO:0140836
Synonyms: RNA polymerase II C-terminal domain S5 kinase activity
Parent terms: is a RNA polymerase II CTD heptapeptide repeat kinase activity
